Organism: Homo sapiens
Source: Probes & Drugs

Targets (8):
- TSHR (thyroid stimulating hormone receptor): biochemical pActivity 5.4
- IMPA1 (inositol monophosphatase 1): biochemical pActivity 8.0
- TGR: biochemical pActivity 4.35
- POLB (DNA polymerase beta): biochemical pActivity 4.75
- APEX1 (apurinic/apyrimidinic endodeoxyribonuclease 1): cellular pActivity 5.4
- PTPN11 (protein tyrosine phosphatase non-receptor type 11): biochemical pActivity 5.5
- HSD17B10 (hydroxysteroid 17-beta dehydrogenase 10): biochemical pActivity 4.5
- FBXO3 (F-box protein 3): biochemical pActivity 4.7

Compound: WAY-296459
